Organism: Mus musculus
Source: Gene Ontology annotations
Aspect: biological process
Evidence codes: IEA electronic annotation; IEP expression pattern; IMP mutant phenotype

Genes annotated directly (14):
- Bbs1 (Bardet-Biedl syndrome 1): acts upstream of or within, IMP PMID:18032602
- Bbs2 (Bardet-Biedl syndrome 2): acts upstream of or within, IMP PMID:18032602
- Bbs4 (Bardet-Biedl syndrome 4): acts upstream of or within, IMP PMID:18032602
- Drd1 (dopamine receptor D1): acts upstream of or within, IMP PMID:17360497
- Drd2 (dopamine receptor D2): involved in, IEA
- Hprt1 (hypoxanthine phosphoribosyltransferase 1): acts upstream of or within, IMP (results in development of caudate-putamen) PMID:9886073
- Htt (huntingtin): acts upstream of or within, IMP PMID:11030759; IMP PMID:17715336
- Lrrk2 (leucine-rich repeat kinase 2): involved in, IEA
- Mkks (McKusick-Kaufman syndrome): acts upstream of or within, IMP PMID:18032602
- Ogdh (oxoglutarate (alpha-ketoglutarate) dehydrogenase (lipoamide)): involved in, IEP PMID:16901643
- Rarb (retinoic acid receptor, beta): acts upstream of or within, IMP (results in development of corpus striatum) PMID:18443282
- Secisbp2 (SECIS binding protein 2): acts upstream of or within, IMP PMID:24844465
- Slc7a11 (solute carrier family 7 (cationic amino acid transporter, y+ system), member 11): acts upstream of or within, IMP PMID:17035536
- Slitrk5 (SLIT and NTRK-like family, member 5): acts upstream of or within, IMP PMID:20418887

Further genes annotated to more specific terms (6):
- Aldh1a3 (aldehyde dehydrogenase family 1, subfamily A3)
- Bcl11b (B cell leukemia/lymphoma 11B)
- Foxp2 (forkhead box P2)
- Inhba (inhibin beta-A)
- Shank3 (SH3 and multiple ankyrin repeat domains 3)
- Zswim6 (zinc finger SWIM-type containing 6)

GO term: striatum development
The progression of the striatum over time from its initial formation until its mature state. The striatum is a region of the forebrain consisting of the caudate nucleus, putamen and fundus striati.
Identifier: GO:0021756
Synonyms: neostriatum development; striate nucleus development
Parent terms: is a animal gross anatomical part developmental process; part of subpallium development
Child terms with annotated genes: caudate nucleus development (1); putamen development (1); nucleus accumbens development (1); striatal medium spiny neuron differentiation (4)
